Methylmalonyl pathway
Mus musculus, PANTHER Pathway, Enrichment Map gene sets

Identifier: P02755
Note: members projected from human orthologs

Genes (4):
- Pccb (propionyl Coenzyme A carboxylase, beta polypeptide)
- Mmut (methylmalonyl-Coenzyme A mutase)
- Pcca (propionyl-Coenzyme A carboxylase, alpha polypeptide)
- Mcee (methylmalonyl CoA epimerase)
